ESR1
Homo sapiens, Harmonizome dataset JASPAR Predicted Transcription Factor Targets

estrogen receptor 1. This gene encodes an estrogen receptor, a ligand-activated transcription factor composed of several domains important for hormone binding, DNA binding, and activation of transcription. The protein localizes to the nucleus where it may form a homodimer or a heterodimer with estrogen receptor 2. Estrogen and its receptors are essential for sexual development and reproductive function, but also play a role in other tissues such as bone. Estrogen receptors are also involved in pathological processes including breast cancer, endometrial cancer, and osteoporosis. Alternative promoter usage and alternative splicing result in dozens of transcript variants, but the full-length nature of many of these variants has not been determined. [provided by RefSeq, Mar 2014] (NCBI Entrez Gene Database, 2099)

Link: http://www.ncbi.nlm.nih.gov/gene/2099
Set type: transcription factor
Association: target gene-transcription factor associations predicted using known transcription factor binding site motifs
Measurement: association by computational motif search

Genes (1506):
ZNF408, WDR24, ZCCHC13, COG7, MIA, MOB2, NMT1, NICN1, EML1, SPOUT1, ZNF596, TPST1, PRXL2A, ZNF585B, PRAMEF2, LRRC66, GCSH, PIGB, RIPOR1, PMM1, WDR5B, PGAP2, TAF1C, QRSL1, DDHD2,
ZNF564, TGFA, GADD45GIP1, IFT172, GTF2IRD2, JOSD2, RNF39, EIF3C, YTHDC1, DLGAP4, SF1, FXYD1, TASL, TSPAN4, MRPS18A, GLE1, CFAP36, MCM4, PHOSPHO1, ZNF714, EIF6, FAM9B, ZNF517, ERCC2, NPM1,
ACBD7, PIGG, TBL1Y, TDP2, ASB9, COX7B, IL2RA, ETNK2, NOL3, C19orf47, SLC22A8, TENT2, FIBIN, NPAS4, PPP1R14A, NEK6, UPB1, DUS1L, PRSS57, CNGA1, H1-3, SEC23B, ZBTB38, SLC15A3, SLC19A3,
ZEB1, SLC18B1, ZNF85, OR7A5, TIMP4, TFRC, SMC4, EIF4E, POLE2, FABP6, RHOQ, RNASEH2B, ZNF257, TLE2, SANBR, GTPBP6, ABRAXAS2, GAD2, RFPL2, LDLRAD2, ANXA6, DIS3L2, KNG1, PRDX3, PAIP2B,
PTPN22, ZNF273, PSMB2, RPS11, RAB17, ADAM33, ZFHX2, MMP19, CA11, LAGE3, SMYD2, PLA2G1B, LMNB1, KCNJ14, C12orf76, TBC1D29P, CTSC, GRIN1, PSORS1C2, CHST15, CYP2C9, NUTM1, UGT2B17, EXOSC1, NPLOC4,
SAE1, IFFO1, GFI1B, ALYREF, AKAP19, GALT, JTB, HSPD1, ALOX15B, ARPC4, GARS1, MGAT2, RILPL2, DEFB110, NOX5, ST8SIA5, L1TD1, YJU2, KCNAB2, LEMD3, NPEPPS, BCL2L2, COMMD7, LINC00685, GORAB,
STRADA, DDX39B, DUSP1, CTSW, NHERF1, PIP, UBA52, TUFT1, USP42, FAM9A, CLSPN, PHB2, KXD1, SNRPA1, LRRC46, UBXN2A, ZNF77, PHF13, TRIM37, GGNBP2, TOMM40L, PHF11, CD300LG, TMED10, SLCO2B1,
PORCN, ZSCAN18, HAUS1, YY1AP1, RBMX, SRPRA, COA4, PLBD1, PHB1, KLC2, STEEP1, CA12, GTPBP1, CREBL2, PTCD2, SLC25A26, RAB5IF, ZNF607, HSPG2, CIITA, ZDHHC6, TLE1, DNASE1L2, VPS33B, PMAIP1,
PRMT6, PLCXD1, STRA6, CAMKK2, NSRP1, RORA, LURAP1, PPP1R14D, NANOG, METTL21A, PGAM5, PRMT3, DEDD, GK5, ECM2, TMEM120B, GNA14, TLE5, DNAJA3, RPA2, ATG4C, FBXL3, VKORC1L1, MDC1, DDIT4,
DTD1, ARPC2, TMEM39B, NME1-NME2, TIPE1, S100A6, ODAD1, YDJC, ZNF331, GALK1, BIRC8, DZIP3, CTNNA3, CBFB, GCNT1, OPA1, USP44, AZIN1, DENND6A, SMAD4, ASPM, NAT8, B3GALNT2, CCDC144A, KRT18,
BTN3A1, SLC38A9, USP33, ACTR3B, ADSL, SLC39A4, IRAK4, DGCR6L, SHC1, UPK3B, BCAT2, SRRM2, PLA2G6, FOSB, ZNF562, NAA20, UBAC2, GALK2, HIPK4, LIG3, NDUFA3, CLDN11, ZFYVE21, CCDC90B, AMH,
GTF2IRD2B, SWAP70, ST6GAL1, CHGA, ABL1, HSPBP1, DEDD2, SYNE2, R3HDM1, MEN1, NGDN, NOSIP, EIF3J, SCN1B, CMC2, DECR2, NAPRT, PLOD1, FSTL3, GNGT2, RNF167, LENEP, TRIM26, IFIT1B, ALDH7A1,
CCNE2, SYNGR2, KRT6B, LTO1, CCND3, FAM180B, MDH2, CFLAR, WDR53, RAD52, NIPA2, SRFBP1, AMBN, NPR3, TK2, ETAA1, RANGAP1, MTRNR2L4, ACTL9, MAP2K7, AKT2, RRAS, PTPRS, TAS2R7, WDR45B,
HBQ1, SLC12A2, BRK1, LRRFIP1, ARL2BP, BCS1L, NRAP, CKLF, LRAT, PYDC1, CCDC174, DNMT1, NIF3L1, S100A10, DCAF8L1, EDARADD, C9orf50, CDKL3, SNX15, AMER3, PHKG1, ZNF736, RASEF, OIP5, SLC16A11,
NUDT12, RGS20, TMEM259, NOP10, SCIMP, RNF126, CEP89, CABP4, SPC24, ZNF570, CDC42EP1, GTPBP3, MRPL47, CFAP298, RPL24, RAB11B, AGK, CAPS, DNAJB12, PDCD2L, FARSB, ALKBH4, PNPT1, RIBC2, KHDC1L,
SLC11A2, HNRNPC, ASGR1, PKLR, BRDT, AQP7, REXO1L2P, VPS26B, SPTLC3, RAB3GAP1, BRD2, BFAR, NCOA3, GCDH, LMCD1, SPCS2, EBP, ARHGAP33, F2, LRIG2, RRP1, OASL, VPS8, CD36, EMG1,
RASL11A, LARP4, PTPRJ, CFAP96, C17orf78, ITLN2, MRPL16, HROB, FAU, KIAA2013, OTUB1, TSLIG3B, CORO1A, ACSF3, RPS23, ANKLE2, TUBA8, GNMT, YPEL5, NR1D2, KANSL1, MTRNR2L5, WDR81, HMGCL, DENND4C,
CUTC, SCGB2A1, NDUFA9, GUCA1B, CDK20, PLA2G5, RACK1, DIO1, FNDC11, NFATC2IP, CASP8, SLC9A1, PRR16, GAB1, KAT6A, FCHO1, ST3GAL4, SOHLH2, GPR137, TERT, ARHGAP29, PIF1, KAT8, HNRNPD, LRRC8D,
DNPH1, SLC4A8, TFPT, EZR, PLTP, SLC29A2, ZFYVE16, GGCX, C10orf90, NPRL3, NUDCD1, CTR9, SKA3, GTF2H3, KIF16B, CKLF-CMTM1, TMEM160, ZNF740, EEF1G, AMN, PATJ, FBXO21, TRIM34, RNF145, CENPH,
MRPL35, TXN2, DDX51, PCBP2, SNX3, SPAG9, GLT6D1, PCYT1A, PLIN5, RNF14, METRN, MIR3648-1, DAPK1, DDI2, RNPEP, APOL6, STAR, CEP19, SRGN, SIRT6, POLR2B, VAT1, EYA3, NOXRED1, MINDY2,
KNTC1, PSMD1, NHP2, PARN, MANEAL, SYNPO2L, CDC26, ZNF529, SLCO2A1, TCL1B, AP1G1, ADA2, C5orf52, RBL1, XIRP1, TMA7, SEPSECS, MESP1, MEAF6, SH3GLB2, CLDND1, MTMR9, SCML2, RASA4, ZFP90,
POLR2I, OR10H1, GPHRB, CCPG1, SMU1, REEP1, TMEM216, UGT2B4, ID1, LRFN3, DAG1, INPP5B, PRDX2, PRPF8, RRP12, RBMXL1, CRAT, PABIR3, SZRD1, RNF213, PKN3, ENTPD4, RNF168, UVSSA, FAM222B,
CCDC74B, SULT1A2, FAAP24, RBM27, ARFGAP1, LAX1, USP1, SAFB, ELOVL1, H2AZ2, GET3, PKD1, C11orf86, PRAMEF20, ZNF638, TFF1, CPAMD8, TSPAN15, RMND5B, ZNF414, WFDC10B, PPIL2, ABHD16A, COG2, EIF2S2,
IGLL1, VN1R1, COPE, NIPAL2, SIL1, HEMK1, PLD2, CIAO2A, POLR3H, SLC30A5, ELOF1, MRPS10, FAM76A, KLK3, DAB2IP, CDON, ATP6V1C2, TBCCD1, RND1, DOT1L, HTR1D, HERPUD1, DDRGK1, EXD3, MAGT1,
SLC25A6, PFAS, MAP2K1, MIR3687-1, NSG2, ARHGEF10L, PABPN1, SSX7, TSPO2, ARL4D, ARHGAP25, PQBP1, MEX3C, CCN5, RNF8, RFX5, GARIN1B, METTL23, DDA1, DHPS, SCAMP4, SLC25A30, SAMD4B, TAF2, COASY,
NEK9, LAT2, ANKRD39, SCNN1G, RAPSN, HMGXB4, PDXK, IRAK2, CYP21A2, PLEKHB2, HCFC1R1, MIEF1, SESN2, PTPN9, LIPC, SAC3D1, GPATCH2L, C15orf40, TF, PPP1R15A, MAP3K8, SH2B1, ZRANB1, WDR45, IGFBP6,
RPN1, SIGLEC11, TEX11, GTF2F1, FAM169BP, MUC1, CABYR, ABCD4, NFYB, CSKMT, KLHL30, PPP1R35, NELFCD, MAT2B, TRAF5, ERBB2, FBLN1, GPR6, CARM1, B9D2, HMOX2, CSRP1, SMN1, NT5C2, TUBG1,
RNH1, TM4SF5, HEXD, AOPEP, HNF4A, BLTP3B, TMEM165, CCDC93, MOB4, BMERB1, PIGP, NUCLEOLIN, COQ6, CLCA4, RERE, CES4A, TMUB2, CUEDC2, PREB, ZNF776, GPX4, GNPTAB, ALS2CL, ZNF786, TAF8,
HIF3A, PTMA, DUT, TAF5, GABARAPL1, APP, BSN, TRIM40, RGPD1, PKN1, ETV3L, PYM1, ERMN, GPATCH3, NEIL2, SIGLEC14, PLP2, AIF1, PNMA8B, KIF22, CRKL, IDI1, PHKA1, DGLUCY, MEI1,
ZNF793, SLC35F2, GSKIP, PALM2AKAP2, GNL1, RPAP1, TK1, UQCRC1, FNBP4, CC2D1A, CDCP2, PSPC1, SYNE3, RAB8A, GRB2, TMEM63A, FLOT1, ZNF439, LIMS1, CAVIN1, SURF4, SYNM, TSSK3, ZNF569, ZNF676,
DUOXA1, ZNF383, SLC38A7, NOS1, RASAL3, LRRC4B, NME1, DPEP3, ZNF844, SCP2, GLI4, ARL17B, TCEA1, CLPP, YEATS2, FGF2, BCL7B, DHX16, MDN1, NBPF14, PTBP3, RAD54B, PTGS1, AKAP14, TNF,
CREM, RPL26L1, PER1, ALDOA, RAD51, DYNC2I2, LOC401242, SLC44A2, AIFM3, SPTBN2, PYCR1, PPM1G, GYPC, TAB1, MINK1, MRTO4, TNPO2, BAX, NUPR1, CCNYL1, DNAH12, APOC4, DEPTOR, VSIG10, SEC63,
INTS8, BAZ1B, GADD45B, RYR3, TRIB3, AXL, TMEM35A, SIGLEC10, DENND5A, CD274, ETHE1, ATG4B, COX4I1, SLC44A4, TRIM27, TBL3, KLB, RELCH, CORO7-PAM16, PRL, THOC1, SMOX, EDF1, ABCE1, EIF3CL,
NANOGNB, SPN, TIMM17A, FBF1, NINL, EZH2, ARL17A, RPS24, ZNF260, SIRT1, DPY19L4, ZNF679, IGSF8, RASSF8, TPST2, SSX4B, UHMK1, VPS41, VPS54, MRPL53, TTC27, SMYD1, TMEM230, CNOT7, RUFY1,
TTC39B, ATXN2, ECE2, TRIR, MAGEA4, FBXO46, TCEAL4, P4HTM, TSN, FIBP, ANKRD49, ZNF615, HBZ, EIF5A, CPA3, SUOX, NCAPH, RALGPS1, NDUFAB1, SLC25A23, PACSIN1, ALAD, JAM3, CLEC7A, SLC2A3,
ZNF394, HDAC9, PRG3, CLUH, UNC13B, SHBG, PAGE1, PGR, DNTT, TSPEAR, GPSM2, RBM6, TCF19, ZAN, GFAP, LSMEM2, PRPSAP2, CHTOP, SNN, ASRGL1, POR, LCK, LSM2, TXLNG, HLA-DRA,
HACD3, MZT2B, HNF1A, TMED2, CD3D, CALCOCO2, SLC35E1, BLTP1, TCIRG1, LCN2, RGR, NCR3, RAX2, HIRIP3, CCL18, CD14, AMBRA1, COX6B1, DCAF4, PGD, HNRNPA1L2, COX5A, ZNF28, ERCC3, PCLAF,
CCDC167, MOV10L1, BNIP1, GLMP, BLOC1S3, IDE, RNMT, DVL3, CEP164, IRGC, CLP1, MMP26, SRSF3, MLH3, LRP4, SDHB, RTKN, SLC60A2, TOX2, IL3RA, MYOCD, NRIP1, PTGES3, NAT8B, RFLNB,
EPHA1, ACTN4, LTBP2, NUP210L, GBA1, USP4, TERF2, CXCR2, CALB1, HCRTR1, DGCR2, BCAS1, FGFBP2, CALM3, ZNF57, ZFYVE19, C1orf56, DMKN, FCGR1BP, PAPSS1, ZNF251, BCAR1, FAM110D, TRIT1, MIEN1,
CANT1, ZER1, PRPSAP1, DNM1L, ZNF629, STRADB, ZNF280C, BCAR3, ANKRD52, SLC25A19, TMEM192, CARMIL2, IGSF22, REC8, ENG, COA3, C3, GABBR1, TOR1A, PHKG2, SELENOH, MINAR1, TM4SF19, GTF3C6, KRT6C,
RLF, TRIM7, CDT1, REXO1L1P, WDR43, ODF2, HCG26, AARS2, EML2, ZNF799, NECTIN2, ZFYVE1, KIF4A, CHD8, OSCAR, CDKN2D, CILP2, GLYCTK, C20orf141, ATL3, CRNN, FBXO28, FDPS, CYP2J2, TMEM138,
SH2D3C, ALOX15, OSGEPL1, UBB, PLEC, OGFRL1, KAT5, C18ORF21, LUC7L2, BOLL, FAM120C, CRCP, CDH1, KMT5C, R3HCC1L, AKAP10, SHISAL1, RUFY2, PANK4, ZNF497, ZNF70, SRGAP1, UBE2D2, SLC39A5, PRR13,
TNXB, EPCAM, POU5F1, REPIN1, MORC3, IQCN, RSBN1L, CCNB1IP1, OLR1, MIDN, RCAN1, ZNF433, PIGU, ZFAND2A, DHDDS, KMT5A, BRCA1, FBXW9, TRPC4AP, SPATA31C2, CLMB, RNF24, CLEC1A, GPATCH1, PPL,
HTR6, DROSHA, C3orf18, TAX1BP1, F2RL2, KYAT3, MICU1, USO1, BCDIN3D, RAP1B, MAK16, APOA2, DNTTIP2, SARDH, DDX46, ZNF398, MVD, UBA7, SNRNP35, JMJD6, NEMP1, NDUFB3, MISO1, SPINK6, CUL7,
PPP1R27, NR2C1, PPT1, FAM168B, MTCL2, BTBD8, INTS2, NMS, CCDC144NL, TJAP1, ECI2, RBM33, POLR2G, MAGEB16, CORO2B, TIA1, APOE, CYFIP2, PM20D1, UGT2B15, ATP6V1G2-DDX39B, JADE1, SNW1, CD79A, HNRNPM,
TRNAU1AP, SLC31A2, POLR2L, PIBF1, RAF1, ZNF560, BIVM-ERCC5, MIIP, VARS1, COPS4, SARS2, LYRM4, SERPINE1, AKR1A1, TMEM8B, CCDC169-SOHLH2, SRRM5, GPR152, ZNF605, LHX4, NUP98, ACOT6, SLC16A13, COMT, MGAT3,
LETMD1, IL1RN, MCEMP1, SLC30A6, SLC9A7, GBP1, ANKLE1, B4GALT3, LRRC43, SULT1A1, PARP12, C1orf216, SCAF1, FHL2, TADA2A, NBR1, H2BC8, A4GNT, C2, RAB6A, LRRC10B, DIP2B, KSR1, IL31, FBXL21P,
WASHC2A, PLEKHB1, AMZ1, AXDND1, TMEM184B, SLX9, SLC12A8, RRM1, EXOC3, LRRC37A, PIAS2, NT5C, EHMT2, ZBTB3, CLCN7, DRICH1, GNAI2, SLC9A8, FABP4, LMNTD1, CFAP299, AQR, SYDE1, PIP5K1A, PPP4C,
ASCL4, CTNNBL1, FKBP8, AEN, RUNDC3B, SETX, SAFB2, FOLR1, ZNF10, CCDC142, ANKRD2, UTS2, XTBD1, INPP4A, THAP3, SNORC, ADAM20, THEM4, OR4K1, TLDC2, ZFP57, SPRR3, OCEL1, TADA3, MILR1,
INO80, TUT7, ZNF44, CTSB, FYN, TMEM169, GRSF1, FKBP5, RBBP4, MYH13, H4C13, MFSD2A, RCVRN, MINDY1, RABGEF1, COMMD9, OST4, NAPSA, CASD1, FICD, CEMP1, TM9SF3, POLR3A, SURF2, NLRX1,
HMBS, KRABD2, HABP2, RAB20, MS4A7, NTSR2, SNX22, ACVR2B, ZNF346, MOSPD3, GOT2, CLPS, CTDNEP1, BORCS6, ZNF253, CARNS1, PPP1R8, ANKRD6, SLC5A11, AGER, PCED1A, SLC16A12, PSMD8, CEP85L, KLF6,
DRP2, MUC17, HACD1, SLC3A1, HERC1, SPMIP8, LARP1, NUP153, ZNF667, TMEM185A, TMEM130, MSANTD3-TMEFF1, CHP1, KANK2, KAZN, FLNA, EMILIN2, SF3B5, TNFRSF25, RAB25, EMILIN1, TRIM17, RALGPS2, DAND5, SLC7A6,
HCP5, MORN2, BAG6, LSM7, RFESD, SYTL2, TYMS, E2F2, GRAP2, CCDC9, CSRNP2, C20orf173, TMEM167B, MAPK14, DRG2, MED8, FAM209A, MRPL52, ENDOG, TTLL6, ZNF501, SYS1, PRDM11, PADI3, AARSD1,
PVR, PTBP2, FBXO24, ZC3H7B, SELE, CNPY2, SSX2, ANO8, FRMD6, KCTD4, SUMO1, LAPTM4B, ERGIC1, L1CAM, HSPA1B, CCDC159, PDSS1, PTK2B, MT3, LORICRIN, CCDC169, ADGRL3, RUFY4, CBR3, TBL2,
HEATR3, SLC6A9, SRPK2, MASP2, STRBP, BCL2L2-PABPN1, ENOSF1, RINL, RHBDL2, VMA22, CEACAM19, PSMB4, SSX4, STOML2, HERC4, TLCD1, PGAM1, IFT46, PLEKHA4, TEX56P, RPL7L1, RC3H1, TGIF1, WFDC9, KCNA7,
ERN1, HVCN1, IFT54, NLRP12, RAB11FIP2, ASMT, PEBP4, TMEM115, HCRT, PCGF6, SOCS2, GMPPB, DCT, PSMD12, FUZ, PRM1, DPY30, LMAN2L, ZNF845, SLC29A1, RARRES1, GPR55, CBX5, ARHGAP30, CHSY1,
UBXN11, C8orf76, AMT, OSGIN2, HNRNPF, TCEA2, TECR, TAMM41, BFSP1, ANKDD1A, GDF15, ENTPD1, PRELID2, PRODH, RPS19, ESR2, ATG16L1, TMEM44, GET1, SRSF7, RPS6KA6, OVGP1, CAAP1, CORO7, FLNC,
NEU1, LRRC15, LRRC37A2, IFIT3, VAT1L, MED11, MYSM1, STAT5A, ZFP3, GNAI1, LRRC40, AP1M2, ENTREP3, CFAP65, SPATA9, DBR1, GARIN1A, DRC11, NDEL1, RBM47, CTNND1, IL12RB1, RABEP1, CACNB2, PPHLN1,
ZNF213, TFCP2, PXMP2, KIAA0319, CEBPZ, UTP14A, ZNF565, CACNA1H, RSPH4A, PRUNE1, DENND10, SERPINB11, HLA-E, TMX1, AAAS, TACC2, FBXO9, ENSA, RCN3, MED12, VAV1, ISL2, OSBP2, TFAP4, FAM199X,
SELENOM, PIK3R2, GNA11, LPAR5, FAM186A, RPS4Y1, RHO, TRIM16L, INKA2, PI16, NOL12, MPP2, TRIM5, BBLN, PLA2G10, DHX33, PRRC2A, CLEC11A, SPRED2, DGCR8, TRMU, CD3G, ASAH2B, CDC123, TM2D1,
APEX1, ARPC5L, INPP5K, TMEM116, BOLA1, IL10
